Organism: Homo sapiens
Source: Enrichr library Rare Diseases AutoRIF Gene Lists
Set type: genes associated with a disease
Resource: https://amp.pharm.mssm.edu/geneshot/

Genes (28):
- TGFB1 (transforming growth factor beta 1)
- KLK4 (kallikrein related peptidase 4)
- DLX3 (distal-less homeobox 3)
- PEX6 (peroxisomal biogenesis factor 6)
- MEP1B (meprin A subunit beta)
- DLX2 (distal-less homeobox 2)
- MEP1A (meprin A subunit alpha)
- EFS (embryonal Fyn-associated substrate)
- BMP2 (bone morphogenetic protein 2)
- SMOC2 (SPARC related modular calcium binding 2)
- SPP1 (secreted phosphoprotein 1)
- COL1A2 (collagen type I alpha 2 chain)
- PAX9 (paired box 9)
- SPARC (secreted protein acidic and cysteine rich)
- IBSP (integrin binding sialoprotein)
- POLE (DNA polymerase epsilon, catalytic subunit)
- STS (steroid sulfatase)
- DSPP (dentin sialophosphoprotein)
- MT3 (metallothionein 3)
- EDA (ectodysplasin A)
- COL1A1 (collagen type I alpha 1 chain)
- RUNX2 (RUNX family transcription factor 2)
- COL17A1 (collagen type XVII alpha 1 chain)
- DSP (desmoplakin)
- EDAR (ectodysplasin A receptor)
- MEPE (matrix extracellular phosphoglycoprotein)
- SSUH2 (ssu-2 homolog)
- DMP1 (dentin matrix acidic phosphoprotein 1)

Gene set: Dentin dysplasia type 1
